Phenotype: abnormal development of optic vesicle
Species: Xenopus laevis
Database: Xenbase phenotype annotations
Description: An abnormal development of the optic vesicle.
Identifier: XPO:0132351

Genes whose perturbation gives this phenotype (1):
- lrp2.L (LDL receptor related protein 2 L homeolog): morpholino injection PMID:33500317
